Organism: Macaca mulatta
Source: Gene Ontology annotations
Aspect: biological process
Evidence codes: IBA biological aspect of ancestor; IEA electronic annotation

Genes annotated directly (2):
- C1QTNF1 (C1q and TNF related 1): involved in, IBA; IEA
- MPIG6B (megakaryocyte and platelet inhibitory receptor G6b): involved in, IBA

Genes annotated directly: involved in, IEA (8):
- ADAMTS18 (ADAM metallopeptidase with thrombospondin type 1 motif 18)
- ALOX12 (arachidonate 12-lipoxygenase, 12S type)
- CD9 (CD9 molecule)
- PRKCD (protein kinase C delta)
- PRKG1 (protein kinase cGMP-dependent 1)
- SERPINE2 (serpin family E member 2)
- SH2B3 (SH2B adaptor protein 3)
- TMX1 (thioredoxin related transmembrane protein 1)

GO term: negative regulation of platelet aggregation
Any process that decreases the rate, frequency or extent of platelet aggregation. Platelet aggregation is the adhesion of one platelet to one or more other platelets via adhesion molecules.
Identifier: GO:0090331
Parent terms: is a negative regulation of platelet activation; is a negative regulation of homotypic cell-cell adhesion; is a regulation of platelet aggregation
Regulates: negatively regulates platelet aggregation
